Gene list: Lateral dorsal nucleus of thalamus
Species: Mus musculus (genes given as human orthologs)
Database: Harmonizome dataset Allen Brain Atlas Adult Mouse Brain Tissue Gene Expression Profiles
Set type: tissue
Association: gene-tissue associations by differential expression of gene across tissues
Measurement: gene expression by in situ hybridization

High expression (540):
RPH3A, RAB7A, ZNF706, NAPA, AMPH, ADORA1, IYD, FLAD1, MED29, CD109, GLRX2, ARL6IP1, SCAI, CAMK1D, DNAJA2, PTPRS, WAC, EXTL3, OXCT1, EIF4G1, SEPHS2, ZMYND8, ROBO1, IGF1R, ATRX,
TPST1, OGFRL1, RAMP3, IRF8, RSPO1, TOP1, RHOB, DCLRE1B, VCP, FBXO11, NUDT19, DGKI, ST6GALNAC2, RABGAP1L, EIF4A1, BORCS5, MYO5C, TMEM106B, AOPEP, RAB1A, TPRG1L, SLC11A1, KCNQ2, TRHDE, DCUN1D3,
RALGAPA1, SPAG9, SYCP1, PEBP1, PHYH, PPFIA3, MBNL2, FAM91A1, DNMT3L, ZAN, KCNJ13, GSPT1, AHCYL2, SMAD3, NUDT3, MOB1A, PDHB, INPP5A, TYK2, SRPK1, ARFGAP2, CRTC1, CCBE1, TADA1, CORO1B,
LPL, BOK, PEAK1, GNL2, ALAS1, GPR155, OXSR1, CEP57L1, LRRN2, ARHGEF17, NDUFAF4, ERCC1, PRKCD, CHST2, KLHL2, SORT1, TTC13, GATD1, NDUFB7, STAG2, TRIT1, KRT18, TOMM34, NPC2, ORC2,
FYN, MLLT3, PMM1, VPS26C, TENT4B, TBC1D22B, CSTF2T, GOLGA2, SF3B3, TIPE3, GPC1, ACVR1, RNF182, REPS2, CADM2, CDK14, GATAD2B, SETD3, HDAC1, ZAR1, KLK8, ANXA7, ERO1B, GRM1, AP1S1,
DOHH, POLB, PSMD2, IMP3, DLST, ADARB2, ZNF277, RICTOR, C11orf87, ZFAND1, PLEKHG1, WFDC2, ARCN1, AGO1, COMMD3, ORAI2, TBL1XR1, CNDP2, RNMT, KBTBD2, LAMA5, ARL6IP5, MYO5A, FOXK1, NCEH1,
ZFP91, NDST1, CNKSR2, KLHL22, SKIC2, YEATS2, RPL31, MGAT4A, SOCS6, SIAH1, UBE4B, PDHA1, IL1R1, TMEM131, SHC2, CWH43, DYNC1H1, UNC5C, LATS2, CERS6, TAB2, KCNQ3, TRPV4, FH, ERN2,
CENPC, TAGAP, C7orf25, ENAH, ATG9A, SNX15, NPY2R, CACHD1, PCDHB8, LEF1, DDAH1, ST7, STUM, ARL14EPL, MYCL, CTTN, KCNS2, HNRNPAB, RAB3IP, SERPINA7, NR4A3, PPIB, COLGALT2, WDR62, ANXA6,
MTA2, CLSTN2, TMEM38A, PDZD11, TGFBR3, SH3BGRL3, FLNB, MCU, CARNMT1, SLC25A51, SLC1A1, PPP4R4, TXN2, BRINP1, QTRT1, ADIPOR1, NT5DC3, TARDBP, RENBP, PTPN4, WDR54, RNF122, VWA3B, PTOV1, SAP30BP,
PLEKHA5, CA12, CDK11A, SRSF6, NECTIN3, GSS, C16orf78, SECISBP2L, FAAH, DERL1, DCAKD, RELCH, PRRC1, CPOX, DGKE, CTNNB1, AK4, GTSF1, ULK4, SAMD5, ANXA10, TM9SF3, SLC35E2B, STRA6, RWDD1,
UEVLD, ARPC5, ARTN, HERPUD1, XPNPEP1, NCAPD3, ARHGAP39, MFAP3, SCN2B, ECRG4, DYRK1A, RASL11A, CLVS2, TNFRSF25, ARHGEF26, IQCJ, SLC50A1, POP7, FBXW4, EZH1, RAB4A, OR52B4, RFLNB, MRPS17, CRLF1,
TUBGCP6, ZFC3H1, AGMO, COPZ2, SCTR, RBFOX1, SYT9, RGS16, GBE1, CYB5R4, ATP2A2, TLCD4, KDM3B, RAB3GAP2, FMC1, SIPA1L3, PARP2, GPR12, TXNL4B, UBE2G1, ANAPC7, SMOC2, VWC2L, SLC1A5, TCEANC2,
KATNAL1, ZNF507, PFKL, FNDC4, GRID1, ADAMTS19, KLHL27, NRN1, ADNP2, SNTA1, MCTS1, MED25, EYA1, MPHOSPH10, VPS13C, PKP2, ST13, DLG5, LRTM2, TOGARAM1, PCNX1, ADGRA1, RAB5IF, NGF, COX7A1,
BOD1, ACSL3, RAP1B, U2AF2, ATG13, ATG3, ZFAND6, ANAPC1, RAP1GDS1, NRIP3, NUP85, OSTM1, FLCN, WNK2, NCDN, MARS2, PPP1R21, DR1, EIF1AY, CTDNEP1, CACNA1C, P2RX4, ZSWIM4, ACSL4, TAFA4,
AKAP11, MTMR12, HEPH, CAB39L, ITGA7, BOP1, PBXIP1, DCC, BSN, CHRNA4, PEX6, MARCHF9, CBY1, P4HB, UQCRC2, ZRANB1, ZNF518B, KDELR1, TCN2, CHST11, KMT5A, IRAG1, ARL8A, CEND1, TNXB,
ZGPAT, GNB1, CPNE4, TUBGCP2, FBXL14, ACOT13, TEP1, TCP11L2, FGD4, STRAP, GABBR2, REV1, PDCD4, TM4SF5, H1-6, PSEN2, MB21D2, GMPPA, NEK1, CD9, TEN1, PPP3CC, RBM5, EEF1G, PRDM15,
CAMSAP2, CYB561, PCOLCE2, RAB5C, OTUD4, UBA3, ATP7B, EEF2KMT, ANKRD34C, OR6N1, KCNC2, MRPS18C, GABBR1, SPNS3, DESI2, TP73, ZMAT4, HILPDA, CDH9, RAPH1, SERINC3, SETD1A, CALML4, EDEM2, EML3,
MRPL41, ID4, GNG10, MFAP4, POLR1G, MMGT1, ARHGEF25, FKBP15, TRPS1, PANK1, TMEM8B, SAR1B, PRLR, SLC36A2, TTC19, SLC5A12, SLC45A1, TMEM151A, CNTN4, TNRC6C, ESYT2, GALNT17, MND1, TOR1AIP2, IGFBP2,
IPPK, NOL4L, DUSP19, EQTN, DAGLA, SAFB2, TSPAN33, EIF4E2, MRO, DSTN, LHFPL6, CDC26, PPP1R37, CYP7B1, BICRA, GPCPD1, CATSPERZ, NUDT5, CARS1, TAF2, STXBP4, PTPN3, PRKG2, SELENOW, MED28,
RMI1, MFN2, INPP4A, GPR68, SGK1, PTPRJ, IAH1, COQ9, ZNF688, VPS4B, NDC80, EPHA7, SPECC1, FUCA1, FOXN2, MAP3K2, PTBP2, EHBP1, FOXRED2, VMP1, OR51I1, CRISPLD1, NTNG1, SLC2A6, SOSTDC1,
TBP, TELO2, SLC9A2, ARPC2, RBPJL, LRRTM4, SPCS1, SPNS2, PURG, RPL22, MUS81, UBE2B, ADAM15, SELE, SLITRK6, LPO, GABRA4, TSSK1B, DPP9, ARSJ, ATP7A, GP9, SUGP2, FKBP9, TRUB2,
SPRY4, ASH1L, CNTN1, TDRD5, METTL4, PCSK2, CLDN2, COXFA4L2, FRYL, AP5B1, CBX4, CD82, CDH8, MAPK7, CNNM2

Low expression (585):
CCDC83, SORCS1, RHBDF1, PAX9, SHH, TGIF2LX, TNFSF15, TH, APOA5, ZNF516, REST, ZP2, PCSK9, ANKRD1, BTG4, BHLHE23, ARHGEF16, PARM1, CD300LF, CDH18, CRH, FOXD1, LYSMD3, PJA1, RIOK1,
CLDN9, GRP, MYBBP1A, MINDY4, CYP7A1, RFX1, IQCH, LRIT2, RGS10, SYCE1, TAS2R4, ADAM7, IGF1, GFPT2, SEMA3A, PPP1R3B, GHRL, TRIQK, ART5, CDH7, CST5, GFM2, ABCC9, SYT4, FGFRL1,
THBD, WASHC1, SCG2, PDE3B, ESYT3, ETV6, AURKC, REX1BD, SLC25A43, ICAM1, DNAAF6, MINAR1, MYO1G, COQ4, CRHR1, NDNF, LHX5, SCN9A, GLI3, C1D, TMEM64, IFT70A, LGR5, CAMP, SESN3,
ADCY7, MYO1F, KCNH7, RAB29, LRRC69, CHRNB1, YDJC, MCTP1, PTPRH, HOXA4, SGCG, TMEM236, ITGB6, PTGER2, C4orf33, C14orf180, LHX4, LRRC45, SLC47A1, RPAP1, GLRA3, GPRASP1, S100A10, NEGR1, PRPH2,
ETAA1, TMEM240, PLAAT5, MYBPH, SF3A3, PDSS2, IZUMO1R, KCNT1, SLC9B2, WDR76, ZBTB24, GMDS, P2RY14, RRM1, TMEM117, NME8, MAFK, RDH12, GRTP1, TBX10, NHLH1, GRID2, DLX1, SERPINI1, KCNC4,
DTX1, AP1M2, ISY1-RAB43, PTCD2, MEIS3, UTRN, DSC3, ERP29, PRNP, BRCA1, GNRH1, SPRR1A, TMEM94, PLIN2, CNN1, ADGRL2, MLXIPL, CERS3, KBTBD11, TMC1, SAMD11, GRIK1, SAXO1, ZNRD2, ALDH9A1,
ERAS, HSPA13, RNF138, TLX2, TAF1D, PRSS12, RXFP1, PRPF3, IFIT1, CRYZL1, HS3ST2, FOXB1, MYL2, CASS4, ATXN7L3B, C1QTNF3, CDKN1A, CNR1, OR52D1, KHDRBS2, SHCBP1L, SERPINA12, GPR141, NUP43, ITGA10,
CST11, NAA16, F2RL2, FAM241B, TRHR, ACOT12, RIDA, ATG2B, ADSS1, CD84, SNRPD2, ARHGAP33, ITLN1, MST1, ZSWIM3, SZT2, MTBP, PSAPL1, AGPAT2, LEFTY2, GP1BB, ATP5IF1, MCOLN3, TTLL3, ABTB2,
RHBG, STARD3NL, PLAC8, LYZL4, LSM12, IQCF1, GABRG2, MC4R, THAP1, GK5, ARHGDIG, C10orf71, CHST6, HOXD10, RCAN1, ZBED5, SLC32A1, RIPPLY3, NKG7, ALDH1A3, PTCHD1, FXYD6, GJD2, PENK, BCL10,
KIF23, THOC5, POLD2, BMP2K, ARSI, BMP8A, TAF12, PPWD1, TAC3, CCN3, ANKRD17, IL33R, GFI1B, SFRP4, MYOT, COL11A1, RADIL, SLAMF9, GNAT1, TAP2, NCAPG, GPR85, BIVM, RBL1, SLIRP,
TNNI3K, PRG3, ADAMTS5, TRAPPC3L, HECTD2, ITGA2B, TOP2B, MBD3L1, UBQLN1, CYTIP, STOM, EIF5, RBFOX2, CPA5, ARMC12, TBPL2, CAPZA3, TMBIM4, SF3A1, CRX, PMCH, CNGB3, WT1, ZMIZ1, MAB21L1,
ASCL2, FRG1, BBS10, PABPC4, BTLA, ERCC8, PFKFB2, WFDC1, MAST1, SPACA7, IRGC, MTRES1, TFAP2E, GCNT2, CRYGB, SSBP2, RHOQ, PCTP, HES3, RHBDL3, ERAP1, PPM1G, SPATA31F1, CDC6, GOLGA7B,
PALB2, VSIG1, PDXK, EMX2, CDYL2, LY9, DNAJC9, TMPRSS7, TULP3, USP49, ANKRD6, ATP6V1E1, MSTO1, CCDC6, STC1, NEUROD4, RPS26, CDX2, YWHAH, GRM8, PCDH11X, TNFAIP2, TMEM11, ADAM17, CLEC12A,
FKBP6, CLDND2, CDKN2B, SPSB2, LYZL6, SLC7A5, RHCG, CPSF4L, OR1N2, COL24A1, RORC, TNFRSF21, TRAM2, TGM5, WNT1, FGR, KREMEN2, LGALS9B, MAP2K3, AP1G1, DET1, NLRC4, BTNL9, PTGS1, LOC730159,
TMEM242, HOXC6, GLIS1, KISS1R, IGFBPL1, ARHGAP26, UPF1, RP9, SERPINI2, MMP8, LIMS1, HAX1, BHMT2, SCNN1G, BEST2, VMO1, INSYN2A, LIG1, SLC26A5, CMTM4, GAD1, GPR45, SETBP1, ERCC6L, EPB41L1,
CROCC, TENT5D, MANSC1, CASTOR2, ABCB11, CEP68, CAPN7, GDF5, NDUFAF2, C1QTNF9B, CDC42EP5, OTOF, DDX42, EXOC7, TMEM39A, CCNK, CEACAM20, TSHZ2, WTIP, SEC61B, WIF1, CHEK1, YWHAG, PLET1, UXT,
MUC6, FGFR3, SLC22A12, MEST, MAMSTR, DBT, CCDC15, PKIB, RELN, SCAMP3, GTF2F1, BPTF, FAM110C, POU2AF3, C5orf63, ART3, ADAMTS1, DUSP10, OGFOD2, TBATA, GJB2, SMAD5, CRACR2A, TMEM54, SLITRK1,
NMUR2, PDCD1LG2, NRXN1, WNT3A, KPLCE, FCN1, CALR3, PATZ1, ENTPD8, PAGR1, MAPK12, PRPF4, LCTL, SP7, EFNA5, AKAP7, NYNRIN, L3MBTL4, ZNF384, CCDC154, PRR23A, USP53, HTR2A, ADAM33, MRPL37,
USP24, WNT16, PRKACB, GAS1, RFTN1, SGCD, FOXD3, LHX9, GREB1L, CD200R1, SCYL1, COX16, FBLN2, DPP4, LGALS1, ZNRF1, BUB1B, ASB9, CALCB, STK40, SLC18A3, CDH4, CCL28, CPA6, ASAH1,
EHF, LSM1, TMED4, SERPINA11, C17orf75, PLXNA3, ANKK1, PYY, ASCC3, ACP7, SGO2, ACTG1, C1S, IL21, NAA60, NPFFR2, MAP2K2, CYTL1, NHERF4, SGCZ, SLC9A5, ELP1, DCTD, ARNT2, NR2E1,
FGF14, IL38, SRD5A1, RAX, CAMSAP3, CHD2, GAD2, DHRS3, LMAN1L, ANKRD28, TMEM160, MRNIP, APLF, DLG1, DCAF11, TRPV6, CLK2, SCNN1B, PRSS50, AANAT, RGS17, PCGF1, ZBTB7A, CSTF2, SNX5,
RNF208, PAX7, BIRC2, STX1B, CXCL16, DNMT1, CYGB, SYNC, SAMD3, RTL5, UTP15, FGF21, C5, CDC14B, PRAP1, ZMYM3, KCNQ4, CD209, CYB561A3, RNF40, PLPP7, SLC24A1, ACRV1, EPB42, THAP2,
HDDC3, GRXCR2, DNASE1, PADI4, ZDBF2, KDM5A, TRIM63, PRDM2, EID2B, TNFSF13, RNF168, PAICS, MPPE1, BNIP3L, TRIM66, GPX3, COA4, TRA2B, ANGPTL7, HIP1, RMDN1, MLC1, TCTA, TRIB1, CHTF18,
WDFY4, IRX2, UBL5, CBLC, LINS1, ZBTB1, SMOC1, CYP39A1, ASNSD1, DTYMK
